acute stress disorder
Mus musculus, Alliance of Genome Resources disease annotations

An anxiety disorder that has symptom flashbacks, has symptom bad dreams, has symptom frightening thoughts, has symptom avoidance or has symptom hyperarousal of PTSD occurring within one month of a traumatic experience as Acute Stress Disorder or ASD.

Identifier: DOID:6088
Synonyms: acute stress disorders; acute stress disorders, traumatic; acute stress reaction; traumatic stress disorder; traumatic stress disorders
Parent terms: is a anxiety disorder; is a Trauma and Stressor Related Disorders
Child terms with annotated genes: post-traumatic stress disorder (18)
Evidence codes: IEA electronic annotation

Associated genes (5):
- Bdnf (brain derived neurotrophic factor): marker via orthology, IEA based on Bdnf (Rno)
- Tph2 (tryptophan hydroxylase 2): implicated via orthology, IEA based on Tph2 (Rno)
- Htr2a (5-hydroxytryptamine (serotonin) receptor 2A): implicated via orthology, IEA based on Htr2a (Rno)
- Ache (acetylcholinesterase): marker via orthology, IEA based on Ache (Rno)
- Crp (C-reactive protein, pentraxin-related): marker via orthology, IEA based on CRP (Hsa)

Further genes annotated to more specific terms (16):
Adcyap1r1, Ank3, Bax, Bcl2, Casp12, Casp9, Grin2a, Hspa5, Il2, Mdm2, Nr3c1, Ntrk2, Oprm1, Pdia3, Sigmar1, Wfs1
